# Perrault syndrome 2

Organism: Mus musculus
Source: Alliance of Genome Resources disease annotations
Evidence codes: IEA electronic annotation

A Perrault syndrome that is characterized by sensorineural deafness in both males and females that has material basis in compound heterozygous mutation in the HARS2 gene on chromosome 5q31.

Associated genes (1):
- Hars2 (histidyl-tRNA synthetase 2): implicated via orthology, IEA based on HARS2 (Hsa)

Identifier: DOID:0061117
Synonyms: PRLTS2
Parent terms: is a Perrault syndrome
